GO term: interstrand cross-link repair
Species: Canis lupus familiaris
Database: Gene Ontology annotations
Description: Removal of a DNA interstrand crosslink (a covalent attachment of DNA bases on opposite strands of the DNA) and restoration of the DNA. DNA interstrand crosslinks occur when both strands of duplex DNA are covalently tethered together (e.g. by an exogenous or endogenous agent), thus preventing the strand unwinding necessary for essential DNA functions such as transcription and replication.
Identifier: GO:0036297
Synonyms: ICL repair
Parent terms: is a DNA repair
Child terms with annotated genes: recombinational interstrand cross-link repair (1); nucleotide-excision repair involved in interstrand cross-link repair (2)
Aspect: biological process
Evidence codes: IBA biological aspect of ancestor; IEA electronic annotation; ISS sequence or structural similarity

Genes annotated directly (2):
- FAN1 (FANCD2 and FANCI associated nuclease 1): involved in, IEA; IBA
- RAD51 (RAD51 recombinase): involved in, ISS; IEA

Genes annotated directly: involved in, IEA (21):
RFWD3 FAAP100 FANCE FANCG FIGNL1 FANCL NUCKS1 HROB FAAP24 FANCC XRCC3 CENPS CENPX RAD51AP1 SPRTN POLN DCLRE1C FANCF FANCB FAAP20 FANCA

Genes annotated directly: involved in, IBA; IEA (6):
DCLRE1A DCLRE1B EXO5 FANCD2 FANCM HMCES

Further genes annotated to more specific terms (3):
ERCC4, XPA, MCM9
